GO term: ketone metabolic process
Species: Candida tropicalis MYA-3404
Database: Gene Ontology annotations
Description: The chemical reactions and pathways involving any of a class of organic compounds that contain the carbonyl group, CO, and in which the carbonyl group is bonded only to carbon atoms, as carried out by individual cells. The general formula for a ketone is RCOR, where R and R are alkyl or aryl groups.
Identifier: GO:0042180
Synonyms: ketone metabolism
Parent terms: is a metabolic process
Child terms with annotated genes: methylglyoxal metabolic process (2); ketone biosynthetic process (6); ketone catabolic process (1); quinone metabolic process (6)
Aspect: biological process
Evidence codes: IEA electronic annotation

Genes annotated directly (1):
- CTRG_05139 (aldo-keto reductase superfamily protein): acts upstream of or within, IEA

Further genes annotated to more specific terms (8):
COQ3 COQ4 COQ6 CTRG_01907 CTRG_02543 CTRG_05382 CTRG_05785 CTRG_05896
